Organism: Mus musculus
Source: singleCellBase
Tissue: Knee

Markers, PMID 31522976 (1):
- Lgr5 (leucine rich repeat containing G protein coupled receptor 5)

Cell type: Progenitor cells, Knee
Subtypes: Highly proliferative progenitor cells
Papers: Lgr5 and Col22a1 Mark Progenitor Cells in the Lineage toward Juvenile Articular Chondrocytes
